Disease: Joubert syndrome 31
Species: Mus musculus
Database: Alliance of Genome Resources disease annotations
Description: A Joubert syndrome that has material basis in homozygous or compound heterozygous mutation in the CEP120 gene on chromosome 5q23.
Identifier: DOID:0080277
Synonyms: JBTS31
Parent terms: is a Joubert syndrome
Evidence codes: IEA electronic annotation

Associated genes (1):
- Cep120 (centrosomal protein 120): implicated via orthology, IEA based on CEP120 (Hsa)
